Set: Olfactory neuroblastoma
Species: Homo sapiens
Database: Harmonizome dataset DISEASES Text-mining Gene-Disease Association Evidence Scores 2025
Set type: disease
Association: gene-disease associations from automated text-mining of biomedical literature
Measurement: association by text-mining

Genes (121):
- SYP (synaptophysin)
- ENO2 (enolase 2)
- CD99 (CD99 molecule (Xg blood group))
- NUTM1 (NUT midline carcinoma family member 1)
- CD99L2 (CD99 molecule like 2)
- CHGA (chromogranin A)
- EWSR1 (EWS RNA binding protein 1)
- SMARCB1 (SWI/SNF related BAF chromatin remodeling complex subunit B1)
- NCAM1 (neural cell adhesion molecule 1)
- AVP (arginine vasopressin)
- NKX2-2 (NK2 homeobox 2)
- POMC (proopiomelanocortin)
- OMP (olfactory marker protein)
- IDH2 (isocitrate dehydrogenase (NADP(+)) 2)
- MYOG (myogenin)
- KRT7 (keratin 7)
- SSTR2 (somatostatin receptor 2)
- OTX1 (orthodenticle homeobox 1)
- PHOX2B (paired like homeobox 2B)
- SST (somatostatin)
- CALB2 (calbindin 2)
- PTPRC (protein tyrosine phosphatase receptor type C)
- GFAP (glial fibrillary acidic protein)
- KRT5 (keratin 5)
- INSM1 (INSM transcriptional repressor 1)
- SMARCA4 (SWI/SNF related BAF chromatin remodeling complex subunit ATPase 4)
- KRT20 (keratin 20)
- TP63 (tumor protein p63)
- TUBB3 (tubulin beta 3 class III)
- NKX2-1 (NK2 homeobox 1)
- TBX19 (T-box transcription factor 19)
- TP53 (tumor protein p53)
- MYCN (MYCN proto-oncogene, bHLH transcription factor)
- PRAMEF17 (PRAME family member 17)
- ASCL1 (achaete-scute family bHLH transcription factor 1)
- KIT (KIT proto-oncogene, receptor tyrosine kinase)
- CDKN2A (cyclin dependent kinase inhibitor 2A)
- OTX2 (orthodenticle homeobox 2)
- KRT8 (keratin 8)
- LCN15 (lipocalin 15)
- SATB2 (SATB homeobox 2)
- SOX10 (SRY-box transcription factor 10)
- WT1 (WT1 transcription factor)
- CRH (corticotropin releasing hormone)
- C6orf47 (chromosome 6 open reading frame 47)
- CD274 (CD274 molecule)
- B3GAT1 (beta-1,3-glucuronyltransferase 1)
- CCNB3 (cyclin B3)
- CDKN2C (cyclin dependent kinase inhibitor 2C)
- SIN3B (SIN3 transcription regulator family member B)
- CDX2 (caudal type homeobox 2)
- FSD1L (fibronectin type III and SPRY domain containing 1 like)
- TH (tyrosine hydroxylase)
- TYR (tyrosinase)
- DUX4 (double homeobox 4)
- MYOD1 (myogenic differentiation 1)
- NSD3 (nuclear receptor binding SET domain protein 3)
- CD34 (CD34 molecule)
- GATA3 (GATA binding protein 3)
- SALL4 (spalt like transcription factor 4)
- EGFR (epidermal growth factor receptor)
- MYC (MYC proto-oncogene, bHLH transcription factor)
- NFATC2 (nuclear factor of activated T cells 2)
- CTNNB1 (catenin beta 1)
- CNGA2 (cyclic nucleotide gated channel subunit alpha 2)
- PWWP2A (PWWP domain containing 2A)
- RBFOX3 (RNA binding fox-1 homolog 3)
- NAB2 (NGFI-A binding protein 2)
- PRL (prolactin)
- NTRK1 (neurotrophic receptor tyrosine kinase 1)
- UCHL1 (ubiquitin C-terminal hydrolase L1)
- CXCL11 (C-X-C motif chemokine ligand 11)
- BCL2 (BCL2 apoptosis regulator)
- NF1 (neurofibromin 1)
- NEUROD1 (neuronal differentiation 1)
- ASCL3 (achaete-scute family bHLH transcription factor 3)
- OLIG2 (oligodendrocyte transcription factor 2)
- RET (ret proto-oncogene)
- AFF2 (ALF transcription elongation factor 2)
- IDH1 (isocitrate dehydrogenase (NADP(+)) 1)
- ZNF532 (zinc finger protein 532)
- CD8A (CD8 subunit alpha)
- SHH (sonic hedgehog signaling molecule)
- DNTT (DNA nucleotidylexotransferase)
- NSMAF (neutral sphingomyelinase activation associated factor)
- ARID1A (AT-rich interaction domain 1A)
- BRD4 (bromodomain containing 4)
- OR51E1 (olfactory receptor family 51 subfamily E member 1)
- ALK (ALK receptor tyrosine kinase)
- PAX7 (paired box 7)
- POU2F3 (POU class 2 homeobox 3)
- OR10G4 (olfactory receptor family 10 subfamily G member 4)
- TLE1 (TLE family member 1, transcriptional corepressor)
- ISL1 (ISL LIM homeobox 1)
- PTGER4 (prostaglandin E receptor 4)
- CEACAM5 (CEA cell adhesion molecule 5)
- NTRK3 (neurotrophic receptor tyrosine kinase 3)
- KDR (kinase insert domain receptor)
- LAMA2 (laminin subunit alpha 2)
- KRT19 (keratin 19)
- ETV4 (ETS variant transcription factor 4)
- NKX3-1 (NK3 homeobox 1)
- PIK3CA (phosphatidylinositol-4,5-bisphosphate 3-kinase catalytic subunit alpha)
- CCND1 (cyclin D1)
- PAX3 (paired box 3)
- FGFR2 (fibroblast growth factor receptor 2)
- BRD3 (bromodomain containing 3)
- FGFR3 (fibroblast growth factor receptor 3)
- PDGFRA (platelet derived growth factor receptor alpha)
- MYBL1 (MYB proto-oncogene like 1)
- CDK4 (cyclin dependent kinase 4)
- MYB (MYB proto-oncogene, transcription factor)
- TERT (telomerase reverse transcriptase)
- DEK (DEK proto-oncogene)
- MAP2 (microtubule associated protein 2)
- FGFR1 (fibroblast growth factor receptor 1)
- SSTR5 (somatostatin receptor 5)
- MN1 (MN1 proto-oncogene, transcriptional regulator)
- BRAF (B-Raf proto-oncogene, serine/threonine kinase)
- CD68 (CD68 molecule)
- NTRK2 (neurotrophic receptor tyrosine kinase 2)
